Frank-Ter Haar syndrome
Saccharomyces cerevisiae S288C, Alliance of Genome Resources disease annotations

An otopalatodigital syndrome spectrum disorder characterized by megalocornea, multiple skeletal anomalies, characteristic facial dysmorphism (wide fontanels, prominent forehead, hypertelorism, prominent eyes, full cheeks, and micrognathia) and developmental delay that has material basis in homozygous or compound heterozygous mutation in the SH3PXD2B gene on chromosome 5q35.1.

Identifier: DOID:0111789
Synonyms: BORRONE DERMATOCARDIOSKELETAL SYNDROME; Borrone Di Rocco Crovato Syndrome; FTHS; megalocornea, multiple skeletal anomalies, and developmental delay; Melnick-Needles syndrome, autosomal recessive; SH3PXD2B-RELATED CONDITION
Parent terms: is a autosomal recessive disease; is a otopalatodigital syndrome spectrum disorder; is a congenital heart disease; is a syndrome; is a skin disease; is a arthropathy; is a Developmental Disabilities; is a mitral valve prolapse
Evidence codes: IEA electronic annotation

Associated genes (1):
- BEM1 (phosphatidylinositol-3-phosphate-binding protein BEM1): implicated via orthology, IEA based on SH3PXD2B (Hsa)
